Set: juvenile onset
Species: Homo sapiens
Database: Harmonizome dataset HPO Gene-Disease Associations
Description: Onset of signs or symptoms of disease between the age of 5 and 15 years. (Human Phenotype Ontology, HP_0003621)
Link: http://compbio.charite.de/hpoweb/showterm?id=HP:0003621
Set type: phenotype
Association: gene-phenotype associations by mapping disease genes to disease phenotypes
Measurement: association by data aggregation

Genes (88):
FXN, FGF23, ATP2B3, AIRE, APTX, NPHS2, CTNS, PMP22, EIF2B4, ASAH1, RETREG1, EGR2, COL6A2, SLC12A3, UMOD, EMD, CYBA, ISCU, LITAF, LDHA, TREX1, NCF2, LMNA, CASP10, MFSD8,
TRPV4, CBLIF, CFH, CHRNA4, PNPLA6, EXT1, EIF2B5, GLA, DNM2, GALNT3, NKX2-1, ITK, TPP1, GAN, SGCA, NAGLU, DRD2, NCF1, KL, TNPO3, SMPD1, EIF2B2, DOK7, SGCE, SLC19A3,
ACP5, PTEN, ITPR1, GFPT1, NDRG1, ADCY5, DDHD1, ATP7A, MPZ, KCNA1, SGCB, GNAS, PLP1, CFI, MYH9, CLCN7, MMP2, TPM3, CCT5, CLDN16, EIF2B1, TGFB1, SBF2, ALS2, TNNI3,
SLC52A3, CC2D1A, CHST6, CYBB, PANK2, EIF2B3, GLB1, SCN9A, GALNS, EXT2, MEFV, NEFL, ABCB7
